Organism: Danio rerio
Source: FishEnrichr library GO Biological Process GeneRIF Predicted zscore
Set type: genes predicted for the term from their co-expression with genes already linked to it

Genes (91):
- pdgfra (platelet-derived growth factor receptor, alpha polypeptide)
- her8a (hairy-related 8a)
- cdon (cell adhesion associated, oncogene regulated)
- gli2b (GLI family zinc finger 2b)
- wls (Wnt ligand secretion mediator)
- tfap2a (transcription factor AP-2 alpha)
- cdk1 (cyclin dependent kinase 1)
- rpl36 (ribosomal protein L36)
- sox2 (SRY-box transcription factor 2)
- boc (BOC cell adhesion associated, oncogene regulated)
- sox9b (SRY-box transcription factor 9b)
- mdka (midkine a)
- meis3 (myeloid ecotropic viral integration site 3)
- frem1b (Fras1 related extracellular matrix 1b)
- cyp26c1 (cytochrome P450 family 26 subfamily C member 1)
- glrx3 (glutaredoxin 3)
- hoxd4a (homeobox D4a)
- cdkn1ca (cyclin dependent kinase inhibitor 1Ca)
- greb1 (growth regulating estrogen receptor binding 1)
- epha4a (eph receptor A4a)
- dpy30 (dpy-30 histone methyltransferase complex regulatory subunit)
- dlx5a (distal-less homeobox 5a)
- yap1 (Yes1 associated transcriptional regulator)
- eif1axb (eukaryotic translation initiation factor 1A X-linked b)
- odad3 (outer dynein arm docking complex subunit 3)
- dlx1a (distal-less homeobox 1a)
- hey1 (hes related family bHLH transcription factor with YRPW motif 1)
- ewsr1a (EWS RNA binding protein 1a)
- pitx3 (paired-like homeodomain 3)
- inppl1a (inositol polyphosphate phosphatase like 1a)
- lmx1ba (LIM homeobox transcription factor 1, beta a)
- fzd7a (frizzled class receptor 7a)
- cemip2 (cell migration inducing hyaluronidase 2)
- plod1a (procollagen-lysine, 2-oxoglutarate 5-dioxygenase 1a)
- fgfr2 (fibroblast growth factor receptor 2)
- ephb4b (eph receptor B4b)
- ascl1b (achaete-scute family bHLH transcription factor 1b)
- sycp1 (synaptonemal complex protein 1)
- gbx2 (gastrulation brain homeobox 2)
- naca (nascent polypeptide associated complex subunit alpha)
- crabp2a (cellular retinoic acid binding protein 2, a)
- selenon (selenoprotein N)
- fezf2 (FEZ family zinc finger 2)
- zbtb16a (zinc finger and BTB domain containing 16a)
- smo (smoothened, frizzled class receptor)
- her2 (hairy-related 2)
- notch3 (notch receptor 3)
- gli2a (GLI family zinc finger 2a)
- her12 (hairy-related 12)
- ybx1 (Y box binding protein 1)
- hgfa (hepatocyte growth factor a)
- cfap53 (cilia and flagella associated protein 53)
- hapln1a (hyaluronan and proteoglycan link protein 1a)
- zeb1b (zinc finger E-box binding homeobox 1b)
- ehd1b (EH domain containing 1b)
- cdc14aa (cell division cycle 14Aa)
- hmcn2 (hemicentin 2)
- pcdh18b (protocadherin 18b)
- slc4a2a (solute carrier family 4 member 2a)
- foxj1a (forkhead box J1a)
- slc5a12 (solute carrier family 5 member 12)
- daw1 (dynein assembly factor with WD repeats 1)
- arxa (aristaless related homeobox a)
- serpinh1b (serpin peptidase inhibitor, clade H (heat shock protein 47), member 1b)
- igf2bp1 (insulin like growth factor 2 mRNA binding protein 1)
- dbx1b (developing brain homeobox 1b)
- canx (calnexin)
- itga8 (integrin subunit alpha 8)
- dld (deltaD)
- rps19 (ribosomal protein S19)
- olig4 (oligodendrocyte transcription factor 4)
- cdkl1 (cyclin dependent kinase like 1 (CDC2 related kinase))
- selenoh (selenoprotein H)
- drc4 (dynein regulatory complex subunit 4)
- nkx6-2 (NK6 homeobox 2)
- foxc1a (forkhead box C1a)
- isl2a (ISL LIM homeobox 2a)
- rpl22 (ribosomal protein L22)
- ajuba (ajuba LIM protein)
- nusap1 (nucleolar and spindle associated protein 1)
- wee1 (WEE1 G2 checkpoint kinase)
- dla (deltaA)
- dlx2a (distal-less homeobox 2a)
- hoxb8a (homeobox B8a)
- ttll3 (tubulin tyrosine ligase-like family, member 3)
- sox5 (SRY-box transcription factor 5)
- sox9a (SRY-box transcription factor 9a)
- cetn4 (centrin 4)
- ascl1a (achaete-scute family bHLH transcription factor 1a)
- mmp15b (matrix metallopeptidase 15b)
- rpl5a (ribosomal protein L5a)

Gene set: olfactory placode development (GO:0071698)
